# osteosarcoma

Organism: Homo sapiens
Source: Harmonizome dataset HPO Gene-Disease Associations
Set type: phenotype
Association: gene-phenotype associations by mapping disease genes to disease phenotypes
Measurement: association by data aggregation

A sarcoma originating in bone-forming cells, affecting the ends of long bones. It is the most common and most malignant of sarcomas of the bones, and occurs chiefly among 10- to 25-year-old youths. (From Stedman, 25th ed). A malignant mesenchymal tumor arising from the bone.|A usually aggressive malignant bone-forming mesenchymal tumor, predominantly affecting adolescents and young adults. It usually involves bones and less frequently extraosseous sites. It often involves the long bones (particularly distal femur, proximal tibia, and proximal humerus). Pain with or without a palpable mass is the most frequent clinical symptom. It may spread to other anatomic sites, particularly the lungs. (Experimental Factor Ontology, EFO_0000637)

Genes (7):
WRN, MTAP, RECQL4, RB1, RPS19, CHEK2, TP53

Link: http://compbio.charite.de/hpoweb/showterm?id=HP:0002669
